# GO0070695 fhf complex

Organism: Homo sapiens
Source: miEAA, miRWalk GO mature

microRNAs (8):
- hsa-miR-1-3p
- hsa-miR-181a-3p
- hsa-miR-181a-5p
- hsa-miR-192-5p
- hsa-miR-335-5p
- hsa-miR-615-3p
- hsa-miR-760
- hsa-miR-93-5p
